Organism: Homo sapiens
Source: Enrichr library GWAS Catalog 2025
Set type: genes mapped to variants associated with a trait
Resource: https://www.ebi.ac.uk/gwas

Genes (20):
AKAP6, AKT3, CDKN2A, CDKN2B, EGFR, ETFA, IDH1, LMF1, LRIG1, MAML2, MDM4, MYC, PHLDB1, RHBDF1, RTEL1, STN1, TERT, TP53, VTI1A, ZBTB16

Set: NON-GLIOBLASTOMA GLIOMA
